Gene list: CAPN11
Species: Homo sapiens
Database: Harmonizome dataset Pathway Commons Protein-Protein Interactions
Description: calpain 11. Calpains constitute a family of intracellular calcium-dependent cysteine proteases. There are eight members in this superfamily. They consist of a variable 80 kDa subunit and an invariant 30 kDa subunit. This calpain protein appears to have protease activity and calcium-binding ability. A similar mouse protein may play a functional role in spermatogenesis and in the regulation of calcium-dependent signal transduction events during meiosis. [provided by RefSeq, Dec 2008] (NCBI Entrez Gene Database, 11131)
Link: http://www.ncbi.nlm.nih.gov/gene/11131
Set type: interacting protein
Association: protein-protein associations from low-throughput or high-throughput protein-protein interaction data
Measurement: association by data aggregation

Genes (16):
- ANAPC11 (anaphase promoting complex subunit 11)
- GRIK1 (glutamate ionotropic receptor kainate type subunit 1)
- GRIK2 (glutamate ionotropic receptor kainate type subunit 2)
- GRIK3 (glutamate ionotropic receptor kainate type subunit 3)
- GRIK4 (glutamate ionotropic receptor kainate type subunit 4)
- GRIK5 (glutamate ionotropic receptor kainate type subunit 5)
- GRIN1 (glutamate ionotropic receptor NMDA type subunit 1)
- GRIN2A (glutamate ionotropic receptor NMDA type subunit 2A)
- GRIN2B (glutamate ionotropic receptor NMDA type subunit 2B)
- GRIN2C (glutamate ionotropic receptor NMDA type subunit 2C)
- GRIN2D (glutamate ionotropic receptor NMDA type subunit 2D)
- GRIN3A (glutamate ionotropic receptor NMDA type subunit 3A)
- HTT (huntingtin)
- PRKAR1A (protein kinase cAMP-dependent type I regulatory subunit alpha)
- UNG (uracil DNA glycosylase)
- XRCC6 (X-ray repair cross complementing 6)
